# abnormal external male genitalia morphology

Organism: Mus musculus
Source: Mouse Genome Informatics, Mammalian Phenotype annotations of single-gene genotypes

any structural anomaly of the external masculine genital organs, including the penis and scrotum

Genes whose perturbation gives this phenotype (6):
- Cpap (centrosome assembly and centriole elongation protein): Cpap<tm1a(EUCOMM)Wtsi>/Cpap<tm1a(EUCOMM)Wtsi>
- Gnrhr (gonadotropin releasing hormone receptor): Gnrhr<Gt(181A6)Cmhd>/Gnrhr<Gt(181A6)Cmhd> PMID:20068010
- Gprc6a (G protein-coupled receptor, family C, group 6, member A): Gprc6a<tm1Ldq>/Gprc6a<tm1Ldq> PMID:19050760
- Lrp6 (low density lipoprotein receptor-related protein 6): Lrp6<Gt(Ex187)Byg>/Lrp6<Gt(Ex187)Byg> PMID:19653321; Lrp6<tm1.2Cjz>/Lrp6<tm1.2Cjz> PMID:19653321; Lrp6<tm1.2Cjz>/Lrp6<Gt(Ex187)Byg> PMID:19653321
- Slc22a21 (solute carrier family 22 (organic cation transporter), member 21): Slc22a21<tm1a(KOMP)Wtsi>/Slc22a21<tm1a(KOMP)Wtsi>
- Zfp106 (zinc finger protein 106): Zfp106<tm1a(KOMP)Wtsi>/Zfp106<tm1a(KOMP)Wtsi>

Further genes annotated to more specific terms (47):
Hoxa10, Cyp17a1, Kiss1, Foxp3, Nhlh2, Notch3, Inhba, Atp2a2, Lmna, Shh, Kl, Hoxd13, Apc, Ptch1, Gnptab, hubb, Kiss1r, Asah1, Dact1, Prl3c1, Uaca, Dh, Per2, Rgsc1085, Hsp90aa1,
Efnb2, Hoxa13, Lepr, Traf6, Gnrh1, Mab21l1, Arb2a, Cnot3, Lhb, Lhcgr, Cyp11a1, Ar, crsp, Wnt5a, Serpinc1, Hmga2, Sgta, Wdr11, Fkbp4, Kctd13, Eda, Lbr

Identifier: MP:0009199
Synonyms: abnormal external male genitals; abnormal external male organa genitalia; abnormal external masculine genital organs; abnormal organa genitalia masculina externa
Parent terms: is a abnormal male genitalia morphology
Child terms with annotated genes: abnormal scrotum morphology (12); abnormal penis morphology (30); enlarged external male genitalia (1); small external male genitalia (4); absent external male genitalia (6); ambiguous external male genitalia (1)
